microtubules absent from cell
Schizosaccharomyces pombe, PomBase single-locus phenotype annotations

A cell phenotype observed in the vegetative growth phase of the life cycle in which the cell does not contain detectable microtubules of one or more types.

Identifier: FYPO:0002004
Synonyms: absent microtubules; microtubules absent from cell during vegetative growth
Parent terms: is a abnormal microtubule cytoskeleton during vegetative growth
Child terms with annotated genes: cytoplasmic microtubules absent from cell (9)

Genes whose perturbation gives this phenotype (12):
- alp11 (tubulin-specific chaperone cofactor B): alp11+ (wild_type, Overexpression, microscopy) PMID:10473641
- alp41 (GTP-binding protein involved in beta-tubulin folding Alp41): alp41-5 (amino_acid_mutation, Not assayed or wild type, microscopy) PMID:23576550
- cdc11 (SIN component scaffold protein cdc11): cdc11-119 (unknown, Not assayed or wild type, microscopy) PMID:20967237
- hhp2 (serine/threonine protein kinase (CK1 family) Hhp2): hhp2+ (wild_type, Overexpression, microscopy) PMID:15797925
- mcp1 (protein mcp1): mcp1+ (wild_type, Overexpression, microscopy) PMID:15797925
- mug97 (protein mug97): mug97+ (wild_type, Overexpression, microscopy) PMID:15797925
- nda3 (beta-1 tubulin): nda3-KM311 (amino_acid_mutation, Not assayed or wild type, microscopy) PMID:2211869; nda3-KM311 (amino_acid_mutation, Not assayed or wild type, microscopy) PMID:17036054; nda3-KM311 (amino_acid_mutation, Not assayed or wild type, microscopy) PMID:10459013; 1 more
- osh2 (sterol transfer protein Osh2): osh2+ (wild_type, Overexpression, microscopy) PMID:15797925
- pca1 (metacaspase Pca1): pca1+ (wild_type, Overexpression, microscopy) PMID:15797925
- pcs60 (acetyl-CoA ligase): pcs60+ (wild_type, Overexpression, microscopy) PMID:15797925
- plt1 (phosphate transporter): plt1+ (wild_type, Overexpression, microscopy) PMID:15797925
- tbc1 (tubulin specific chaperone cofactor C Tbc1): tbc1-11 (amino_acid_mutation, Not assayed or wild type, microscopy) PMID:23576550

Further genes annotated to more specific terms (7):
- alp1 (tubulin-specific chaperone cofactor D Alp1)
- alp14 (microtubule polymerase alp14)
- atb2 (tubulin alpha 2)
- dis2 (type 1 serine/threonine-protein phosphatase catalytic subunit Dis2)
- fin1 (NIMA-like serine/threonine protein kinase Fin1)
- mto1 (gamma tubulin complex linker Mto1)
- prp17 (Prp19 complex WD repeat protein Prp17)
